integrated stress response signaling
Canis lupus familiaris, Gene Ontology annotations

The series of molecular signals generated in response to diverse stress stimuli required to restore cellular homeostasis. The core event in this pathway is the phosphorylation of eIF2 alpha by one of four members of the eIF2a kinase family (EIF2AK1/HRI, EIF2AK2/PKR, EIF2AK3/PERK and EIF2AK4/GCN2), which leads to a decrease in global protein synthesis and the induction of selected genes, including the transcription factor ATF4, that together promote cellular recovery.

Identifier: GO:0140467
Parent terms: is a cellular response to stress; is a intracellular signaling cassette
Child terms with annotated genes: PERK-mediated unfolded protein response (6); HRI-mediated signaling (6); GCN2-mediated signaling (2)
Aspect: biological process
Evidence codes: IEA electronic annotation

Genes annotated directly: involved in, IEA (4):
ATF4, DDIT3, QRICH1, OMA1

Further genes annotated to more specific terms (8):
- EIF2S1 (eukaryotic translation initiation factor 2 subunit alpha)
- EIF2AK3 (eukaryotic translation initiation factor 2 alpha kinase 3)
- DELE1 (DAP3 binding cell death enhancer 1)
- RPAP2 (RNA polymerase II associated protein 2)
- IMPACT (impact RWD domain protein)
- UBR4 (ubiquitin protein ligase E3 component n-recognin 4)
- NFE2L2 (NFE2 like bZIP transcription factor 2)
- GCN1 (GCN1 activator of EIF2AK4)
